Gene list: PMC6653061-Table 1.XLSX-down 1143-geneID
Species: Homo sapiens
Database: Enrichr library Rummagene signatures
Study: PMC6653061
Set type: gene sets mined from supplementary tables of open-access papers
Resource: https://rummagene.com/

Labelled down (1083):
ABCA2 ABCA3 ABCB10 ABCD1 ABCD3 ABHD14B ABHD15 ABR ACAA1 ACLY ACO1 ACSL1 ACSL5 ACSS1 ACTB ACTG1 ACTR2 ACTR5 ACTR8 ADA ADAR ADGRA3 ADI1 ADPGK AFMID
AGMAT AGPAT1 AGPAT2 AGRN AHCY AHDC1 AKAP1 AKR1A1 AKT1 AKT2 ALAD ALCAM ALDH18A1 ALDH1B1 ALDH7A1 ALDH9A1 ALDOA ALG1 ALG14 ALG1L2 AMACR ANAPC4 ANAPC5 ANGEL1 ANK1
ANKRD52 ANO7 ANXA6 AP1M1 AP1S1 AP2A1 AP2S1 APEH APEX1 APLN APLP2 APMAP APPL1 APRT ARF1 ARF3 ARHGAP1 ARL2BP ARMC10 ARMCX2 ARPC3 ARSB ASAH1 ASB13 ASPH
ATAD3A ATAD3B ATAD3C ATAT1 ATP13A2 ATP1A1 ATP5F1A ATP5F1B ATP5MC1 ATP5MC2 ATP5MC3 ATP5PB ATRAID ATRIP AURKA AURKB B3GALT6 B4GALT7 B4GAT1 BCAT2 BCKDK BCORL1 BDH1 BEND3 BICD2
BIRC5 BLCAP BLTP2 BLVRA BRAT1 BRD3OS BRI3BP BUD23 C1QBP CABIN1 CACNG4 CAD CALHM2 CALM1 CALM3 CALU CAMK2G CAMKK2 CAPN1 CAPZB CARD10 CARD19 CARM1 CASP6 CAV1
CBR1 CBX2 CBX6 CCDC167 CCDC28B CCDC80 CCDC85C CCL2 CCNA2 CCNF CCNJL CCT7 CD164 CDC20 CDC25B CDCA3 CDCA7 CDON CELSR1 CELSR2 CENPX CERK CETN2 CFL1 CHCHD6
CHDH CHMP7 CHPF CHST12 CHST14 CHST7 CHURC1-FNTB CKAP4 CKAP5 CLNS1A CLPTM1 CLSTN1 CLUH CMBL COA3 COA4 COA5 COL4A1 COL4A2 COL4A4 COL5A1 COLGALT1 COMMD8 COPB2 COPG2
COPRS COPS6 COPS7A COQ3 COTL1 COX11 COX14 COX16 COX6B1 COX7A2 COX7A2P2 COX7B CPLX1 CPNE2 CPOX CPVL CRIP1 CSK CSTF2 CTXN1 CUL7 CXXC5 CYB561D2 CYB5A CYB5R3
CYBA CYBC1 CYC1 CZIB DAB2IP DAD1 DAG1 DARS2 DAZAP2 DBI DCTD DCTN1 DCXR DDB1 DDR1 DDX1 DDX17 DDX23 DENND11 DENR DEPDC1B DGCR2 DGKZ DHCR24 DHCR7
DHFR DHFR2 DHX37 DIO2 DMKN DMTN DNAJC22 DNAJC5 DNER DNPEP DOK4 DPH2 DPP3 DSTN DTD1 DUSP22 DUSP23 DYNLT1 E2F4 EBP ECE1 ECHDC3 ECHS1 ECI2 EDC4
EEF2KMT EFHC2 EFNA4 EFR3B EFTUD2 EHBP1L1 EI24 EIF2AK4 EIF2B1 EIF2S3 EIF2S3B EIF3B EIF4E2 EIF4G1 EIF4G2 EIF4H EIF5A EIF5AL1 ELAC2 ELAVL1 ELFN2 ELMO2 ELMO3 ELOVL1 ELP1
ELP6 EMC10 EMC2 EMP3 ENDOD1 ENG ENTREP3 ENY2 EPHB4 EPN1 ERBB2 ERCC2 ERG28 ERGIC1 ERI3 ESD ESPL1 ESRP2 ESYT1 EXO5 EXOSC2 EXOSC7 EXT2 EXTL3 F2R
FAABTP FAAP100 FABP3 FAIM FAM120A FAM162A FAM20B FAM20C FAM222A FAM53B FAM78A FAM86B1 FAM86B2 FAM89B FBL FBN2 FBXL16 FBXW2 FCHO1 FDFT1 FDPS FGFBP1 FGFR3 FGFR4 FGFRL1
FHOD1 FKBP1A FKBP1C FLNA FLOT2 FNTB FOXE1 FOXRED2 FSCN1 FSTL1 FSTL4 FTSJ3 FUCA1 FUS FXN FZD10 FZD2 FZD9 GAL GALNT10 GALNT12 GANAB GAS2L1 GATD3 GCN1
GCSH GEMIN4 GEMIN6 GET1 GFOD2 GGCX GGH GHDC GLB1 GLB1L2 GLG1 GLO1 GLRX5 GLUD1 GLUD2 GNA11 GNA12 GNB1 GNL3L GNPAT GNPNAT1 GNPTAB GNS GOLM1 GOT2
GPAT4 GPC1 GPD1L GPI GPR20 GPR39 GPX8 GRID1 GRK6 GSTM1 GSTM3 GSTM4 GSTM5 GSTP1 GTF3C2 GTPBP6 GTSE1 GUCD1 GYS1 H2AZ1 H2AZ2 H3-3A H3-5 HADH HDAC1
HDGF HDHD3 HDHD5 HEATR3 HENMT1 HES2 HIF1AN HILPDA HINT1 HIRA HMBS HMGB3 HMGN1 HMGN3 HMOX2 HNRNPAB HNRNPC HNRNPCL1 HNRNPCL2 HNRNPCL4 HPS6 HRAS HS6ST1 HS6ST2 HSPG2
HTATSF1 HTRA1 HYAL1 HYAL2 IARS2 ICMT IDH3A IFTAP IGSF3 IGSF8 IMMT IMP3 IMPDH1 IMPDH2 INHBB INSIG1 IPO4 IPO5 IQCE IRAK1 ISOC1 ISOC2 ITGB5 IVD JAG2
JPT1 KBTBD7 KCNC4 KCNK5 KCTD12 KDELR1 KDELR2 KDM1B KDM2B KDM4B KIAA2013 KIF20A KIF22 KIF4A KIF4B KLF13 KLHDC3 KREMEN1 L3MBTL2 LAMC3 LAMTOR2 LANCL1 LAPTM4B LARS2 LASP1
LCMT2 LDHA LDHB LDLRAD3 LDLRAP1 LFNG LGMN LHX2 LIMK1 LIPA LLGL1 LMAN2 LMNB2 LMO1 LMTK3 LOXL2 LPAR5 LPCAT1 LPCAT4 LRP4 LRRC3 LRRC45 LRRN2 LRWD1 LSM7
LSS LTA4H LTBP1 LYRM4 MACROH2A1 MAD2L2 MAN1B1 MAP3K3 MAPK11 MAPK12 MAPKAPK3 MARCKSL1 MAST3 MAVS MBOAT1 MBTPS1 MCCC2 MCM3 MCM3AP MDH1 MDH2 MED11 MED24 MEN1 MEST
METAP1 METRN MFN2 MGAT1 MGAT4B MGST1 MGST3 MICALL1 MINAR1 MLF2 MNX1 MOB1A MOGS MORF4L1 MPP2 MPP3 MPZL1 MPZL2 MRC2 MRGPRF MRI1 MRPL11 MRPL14 MRPL15 MRPL16
MRPL17 MRPL20 MRPL27 MRPL3 MRPL4 MRPL57 MRPS26 MRPS27 MRPS9 MRS2 MSMO1 MSRB1 MTARC1 MTCH2 MTCL2 MTERF3 MTHFD1 MYBBP1A MYCBP MYORG MYPOP NABP2 NACC2 NADSYN1 NBEAL2
NCAPD2 NCDN NCLN NCS1 NDRG3 NDST1 NDUFA11 NDUFB2 NDUFB3 NDUFB4 NDUFB6 NDUFC2 NDUFC2-KCTD14 NDUFS2 NDUFS5 NECTIN1 NELFB NETO2 NFIX NFYA NHERF1 NHP2 NHSL3 NIBAN2 NIT2
NLGN2 NME1 NME4 NOL11 NOMO1 NOMO2 NOMO3 NOP9 NOTCH3 NPM1 NPNT NR2F6 NRG4 NRGN NRIP3 NRM NSDHL NSF NSMCE1 NSMF NSUN2 NTSR1 NUCLEOLIN NUDT16 NUP133
NUP210 NUS1 OAT OGFR OLFML2B ONECUT3 OSBPL7 OST4 OTX1 OXA1L P2RX5 P3H1 P3H4 PABIR2 PAFAH1B3 PAICS PAK1 PAK4 PAPSS1 PARK7 PARP1 PARPBP PCCB PCDHAC2 PCLAF
PCMTD2 PCNA PCYOX1 PDCL3 PDGFA PDHB PDK3 PDLIM1 PDXP PEBP1 PECR PERP PEX5 PFAS PFN1 PGAM1 PGAM4 PGM1 PGM2 PGP PHETA1 PHF19 PHKA1 PIAS3 PIGK
PIGM PIK3R2 PIMREG PKM PLA2G4A PLAT PLCB3 PLK1 PLLP PLS1 PLXNA1 PLXND1 PM20D2 PML PMPCA PNPLA6 PODXL PODXL2 POFUT1 POFUT4 POGK POGLUT2 POLE2 POLR2G POLR3B
POLR3GL POLR3H POMGNT1 POMGNT2 POP4 POP5 PPA2 PPARGC1B PPIL2 PPP1CA PPP1CC PPP2R1A PPP2R2C PPP2R5D PPP6R1 PPP6R2 PPT1 PRDX1 PRDX3 PRDX4 PRKCD PRKRA PRMT2 PRMT6 PRPS1
PRPS2 PRR15 PRRC1 PRUNE1 PRXL2A PSMB10 PSMB2 PSME3 PSRC1 PTDSS1 PTGES PTGES2 PTGFRN PTGR3 PTK7 PTMA PTMS PTPA PTPN3 PTPRF PUS7 PWP1 PWP2 PYGB QARS1
QSOX2 RAB1B RAB1C RAB3D RAB40C RAB4A RAB5B RAB8A RABAC1 RABEPK RABIF RALB RALBP1 RALGDS RANBP1 RAPGEFL1 RASSF2 RAVER1 RBBP7 RBFA RBL2 RBM38 RBM45 RBX1 RCC1
RCCD1 RCN2 RDH11 RECK REEP4 RFT1 RFX5 RHOA RHOT2 RHPN2 RHPN2P1 RIDA RIMS4 RITA1 RNASEL RNF130 RNF220 RNF26 RNPS1 RPIA RPL17 RPL23A RPL39L RPL7A RPL7L1
RPN2 RPP40 RPS6KA1 RPS6KA4 RPUSD4 RRAGA RRP1B RRP36 RSU1 RTCB RTF1 RTKN RTL8A RTL8B RTL8C RTN4RL2 RUSC1 RXYLT1 S100A4 SAC3D1 SAMM50 SAPCD2 SBF1 SCAMP3 SCAP
SCARB1 SCARB2 SCCPDH SCIN SCOC SCP2 SCRIB SDC1 SDF4 SDHA SDHC SEH1L SELENON SEMA4C SEMA7A SEPTIN2 SEPTIN6 SET SETMAR SETSIP SFXN2 SHANK3 SHISAL1 SIGMAR1 SIPA1
SIVA1 SKI SKP2 SLC12A9 SLC16A3 SLC17A9 SLC19A1 SLC1A1 SLC25A1 SLC25A10 SLC25A15 SLC25A20 SLC25A23 SLC25A29 SLC25A30 SLC25A35 SLC25A4 SLC25A43 SLC25A5 SLC27A2 SLC27A4 SLC2A6 SLC35A1 SLC35A4 SLC35B2
SLC35C1 SLC38A12 SLC39A10 SLC39A3 SLC41A3 SLC43A2 SLC44A1 SLC44A2 SLC52A1 SLC52A2 SLC5A5 SLC5A6 SLC71A2 SLC7A5 SLITRK5 SMARCD1 SMYD2 SMYD5 SNN SNRPD3 SNRPF SNRPG SNRPGP15 SNX12 SNX27
SNX4 SORT1 SOX12 SPAAR SPATA20 SPATC1L SPIN4 SPINK6 SPOUT1 SPTBN2 SQLE SREBF2 SRM ST3GAL2 ST6GALNAC4 STARD7 STIM1 STMN1 STMP1 STYX SUFU SUMO2 SUMO3 SUN2 SUOX
SYDE1 TAGLN2 TALDO1 TAP1 TARDBP TATDN2 TBC1D14 TBC1D16 TBC1D2B TBCB TCFL5 TCOF1 TCTN3 TEAD2 TEP1 TFDP1 TFDP3 TGOLN2 THEM4 THEM6 THOC3 THOP1 THRA TIGAR TIMCC
TIMM50 TIMP1 TIMP2 TLCD3A TLE5 TLR3 TM7SF3 TMCO6 TMED4 TMEM106C TMEM109 TMEM144 TMEM147 TMEM14A TMEM14B TMEM14C TMEM14DP TMEM14EP TMEM167A TMEM179B TMEM181 TMEM184B TMEM201 TMEM203 TMEM219
TMEM45A TMTC2 TMTC4 TMX1 TMX4 TOGARAM2 TOMM5 TOP2A TPCN1 TPI1 TPM3 TRAP1 TRAPPC1 TRIM14 TRIM65 TSFM TSKU TSLIG3A TSPAN14 TSPAN17 TSPAN3 TSPO TTC38 TTF2 TTI1
TTL TTYH3 TUBA1B TUBA1C TUBB TUBB6 TUFM TUSC3 TWF2 TWSG1 TXN TXNDC17 TXNDC5 TYRO3 TYSND1 U2AF2 UBA1 UBE2G2 UBE2L3 UBE2L5 UBE2Q2 UBE2T UBE3C UBQLN4 UCP2
UFC1 UMPS UNC13B UNC45A UNC5B UNC93B1 UQCRC2 UQCRH UQCRHL URI1 UROS USB1 USF1 USP18 USP19 USP41P USP5 UTP20 UXS1 VAMP1 VAMP3 VAMP8 VANGL1 VDAC1 VDAC3
VIPR2 VKORC1L1 VOPP1 VPS33B WBP1L WDR5 WDR6 WDR77 WFS1 XPNPEP1 XPO5 XPO7 XRCC5 XTBD1 XXYLT1 XYLT2 YKT6 YWHAB YWHAE ZBTB3 ZBTB42 ZC3H7B ZCCHC17 ZCCHC24 ZDHHC5
ZDHHC8 ZDHHC9 ZFTA ZMYM3 ZMYND19 ZNF169 ZNF512B ZNF786
